Transcription factor: ELOA3P (elongin A3, pseudogene)
Species: Homo sapiens
Database: TransmiR v3, ChIP-seq

Level 1: binding at a predicted promoter (13):
- hsa-mir-9903
- hsa-mir-5087
- hsa-mir-4683
- hsa-mir-3085
- hsa-mir-3190
- hsa-mir-10396a
- hsa-mir-10392
- hsa-mir-5188
- hsa-mir-3143
- hsa-mir-3648-2
- hsa-mir-663a
- hsa-mir-3188
- hsa-mir-3155a

Level 2: binding at a promoter supported by high-throughput data (68):
- hsa-mir-539
- hsa-mir-654
- hsa-mir-656
- hsa-mir-323b
- hsa-mir-6888
- hsa-mir-376a-2
- hsa-mir-544a
- hsa-mir-495
- hsa-mir-487b
- hsa-mir-410
- hsa-mir-299
- hsa-mir-433
- hsa-mir-323a
- hsa-mir-6514
- hsa-mir-6515
- hsa-mir-665
- hsa-mir-493
- hsa-mir-758
- hsa-mir-337
- hsa-mir-154
- hsa-mir-412
- hsa-mir-668
- hsa-mir-382
- hsa-mir-432
- hsa-mir-6850
- hsa-mir-381
- hsa-mir-369
- hsa-mir-7704
- hsa-mir-379
- hsa-mir-329-2
- hsa-mir-1193
- hsa-mir-127
- hsa-mir-329-1
- hsa-mir-134
- hsa-mir-22
- hsa-mir-7705
- hsa-mir-411
- hsa-mir-376c
- hsa-mir-541
- hsa-mir-6775
- hsa-mir-320a
- hsa-mir-6165
- hsa-mir-494
- hsa-mir-136
- hsa-mir-4648
- hsa-mir-655
- hsa-mir-4639
- hsa-mir-377
- hsa-mir-376a-1
- hsa-mir-431
- hsa-mir-612
- hsa-mir-487a
- hsa-mir-370
- hsa-mir-1197
- hsa-mir-300
- hsa-mir-496
- hsa-mir-485
- hsa-mir-376b
- hsa-mir-889
- hsa-mir-1185-2
- hsa-mir-6848
- hsa-mir-770
- hsa-mir-1185-1
- hsa-mir-1248
- hsa-mir-409
- hsa-mir-380
- hsa-mir-543
- hsa-mir-1292
